# acrodermatitis enteropathica

Organism: Homo sapiens
Source: GenCC gene-disease validity submissions

Genes (1):
- SLC39A4 (solute carrier family 39 member 4): definitive (autosomal recessive, Ambry Genetics); definitive (autosomal recessive, ClinGen) PMID:12032886 PMID:12787121; strong (autosomal recessive, Genomics England PanelApp); strong (autosomal recessive, Labcorp Genetics (formerly Invitae)) PMID:12955721 PMID:20883266; 4 more

Identifier: MONDO:0008713
